Leukemia lymphoblastic chronic
Homo sapiens, miEAA, MNDR precursor

microRNAs (416):
hsa-let-7b, hsa-let-7c, hsa-let-7d, hsa-let-7e, hsa-let-7g, hsa-let-7i, hsa-mir-100, hsa-mir-106a, hsa-mir-106b, hsa-mir-107, hsa-mir-10a, hsa-mir-10b, hsa-mir-1179, hsa-mir-1180, hsa-mir-1181, hsa-mir-1183, hsa-mir-1202, hsa-mir-1207, hsa-mir-122, hsa-mir-1224, hsa-mir-1227, hsa-mir-1228, hsa-mir-1229, hsa-mir-1231, hsa-mir-1234,
hsa-mir-1236, hsa-mir-1245a, hsa-mir-1245b, hsa-mir-1246, hsa-mir-1247, hsa-mir-1249, hsa-mir-1256, hsa-mir-1258, hsa-mir-125a, hsa-mir-126, hsa-mir-1260a, hsa-mir-1266, hsa-mir-127, hsa-mir-1271, hsa-mir-1273c, hsa-mir-1275, hsa-mir-1286, hsa-mir-1287, hsa-mir-1290, hsa-mir-1293, hsa-mir-1296, hsa-mir-1297, hsa-mir-1299, hsa-mir-1301, hsa-mir-1303,
hsa-mir-1305, hsa-mir-130a, hsa-mir-130b, hsa-mir-132, hsa-mir-1322, hsa-mir-1323, hsa-mir-133b, hsa-mir-134, hsa-mir-135b, hsa-mir-136, hsa-mir-137, hsa-mir-139, hsa-mir-140, hsa-mir-141, hsa-mir-142, hsa-mir-143, hsa-mir-144, hsa-mir-145, hsa-mir-1469, hsa-mir-146a, hsa-mir-146b, hsa-mir-1471, hsa-mir-147a, hsa-mir-147b, hsa-mir-148a,
hsa-mir-148b, hsa-mir-149, hsa-mir-150, hsa-mir-151a, hsa-mir-151b, hsa-mir-152, hsa-mir-154, hsa-mir-155, hsa-mir-15a, hsa-mir-15b, hsa-mir-17, hsa-mir-181b-1, hsa-mir-181c, hsa-mir-181d, hsa-mir-182, hsa-mir-1827, hsa-mir-183, hsa-mir-184, hsa-mir-185, hsa-mir-186, hsa-mir-187, hsa-mir-188, hsa-mir-18a, hsa-mir-18b, hsa-mir-1909,
hsa-mir-190a, hsa-mir-190b, hsa-mir-191, hsa-mir-1915, hsa-mir-192, hsa-mir-193a, hsa-mir-193b, hsa-mir-195, hsa-mir-196b, hsa-mir-197, hsa-mir-198, hsa-mir-199b, hsa-mir-19a, hsa-mir-200a, hsa-mir-200b, hsa-mir-200c, hsa-mir-202, hsa-mir-204, hsa-mir-205, hsa-mir-206, hsa-mir-208a, hsa-mir-208b, hsa-mir-20a, hsa-mir-20b, hsa-mir-21,
hsa-mir-210, hsa-mir-211, hsa-mir-2110, hsa-mir-212, hsa-mir-214, hsa-mir-215, hsa-mir-216a, hsa-mir-216b, hsa-mir-217, hsa-mir-22, hsa-mir-221, hsa-mir-222, hsa-mir-223, hsa-mir-224, hsa-mir-2355, hsa-mir-23a, hsa-mir-23b, hsa-mir-25, hsa-mir-26b, hsa-mir-27a, hsa-mir-27b, hsa-mir-28, hsa-mir-2861, hsa-mir-296, hsa-mir-297,
hsa-mir-298, hsa-mir-299, hsa-mir-29a, hsa-mir-29c, hsa-mir-300, hsa-mir-301a, hsa-mir-301b, hsa-mir-302a, hsa-mir-302b, hsa-mir-302c, hsa-mir-302d, hsa-mir-302e, hsa-mir-302f, hsa-mir-30a, hsa-mir-30b, hsa-mir-30d, hsa-mir-30e, hsa-mir-31, hsa-mir-3148, hsa-mir-3151, hsa-mir-3163, hsa-mir-3186, hsa-mir-3196, hsa-mir-32, hsa-mir-320a,
hsa-mir-320e, hsa-mir-323a, hsa-mir-323b, hsa-mir-324, hsa-mir-325, hsa-mir-326, hsa-mir-328, hsa-mir-330, hsa-mir-331, hsa-mir-335, hsa-mir-337, hsa-mir-338, hsa-mir-339, hsa-mir-33a, hsa-mir-33b, hsa-mir-340, hsa-mir-342, hsa-mir-345, hsa-mir-346, hsa-mir-34a, hsa-mir-34b, hsa-mir-34c, hsa-mir-361, hsa-mir-362, hsa-mir-363,
hsa-mir-365a, hsa-mir-365b, hsa-mir-367, hsa-mir-369, hsa-mir-370, hsa-mir-371a, hsa-mir-372, hsa-mir-373, hsa-mir-374a, hsa-mir-374b, hsa-mir-375, hsa-mir-376b, hsa-mir-376c, hsa-mir-377, hsa-mir-378a, hsa-mir-378b, hsa-mir-378c, hsa-mir-378e, hsa-mir-378f, hsa-mir-378g, hsa-mir-378h, hsa-mir-378i, hsa-mir-379, hsa-mir-381, hsa-mir-382,
hsa-mir-383, hsa-mir-384, hsa-mir-3940, hsa-mir-409, hsa-mir-410, hsa-mir-411, hsa-mir-421, hsa-mir-422a, hsa-mir-423, hsa-mir-424, hsa-mir-425, hsa-mir-4257, hsa-mir-429, hsa-mir-4306, hsa-mir-431, hsa-mir-432, hsa-mir-433, hsa-mir-448, hsa-mir-449a, hsa-mir-449b, hsa-mir-449c, hsa-mir-450b, hsa-mir-451a, hsa-mir-451b, hsa-mir-452,
hsa-mir-454, hsa-mir-455, hsa-mir-483, hsa-mir-484, hsa-mir-485, hsa-mir-487a, hsa-mir-487b, hsa-mir-488, hsa-mir-489, hsa-mir-490, hsa-mir-491, hsa-mir-492, hsa-mir-493, hsa-mir-494, hsa-mir-495, hsa-mir-497, hsa-mir-498, hsa-mir-499a, hsa-mir-499b, hsa-mir-500a, hsa-mir-500b, hsa-mir-501, hsa-mir-502, hsa-mir-503, hsa-mir-504,
hsa-mir-505, hsa-mir-506, hsa-mir-507, hsa-mir-508, hsa-mir-510, hsa-mir-511, hsa-mir-513b, hsa-mir-513c, hsa-mir-517a, hsa-mir-517c, hsa-mir-518b, hsa-mir-518c, hsa-mir-518e, hsa-mir-518f, hsa-mir-519b, hsa-mir-519c, hsa-mir-519d, hsa-mir-519e, hsa-mir-520a, hsa-mir-520b, hsa-mir-520c, hsa-mir-520d, hsa-mir-520e, hsa-mir-520f, hsa-mir-520g,
hsa-mir-520h, hsa-mir-522, hsa-mir-523, hsa-mir-524, hsa-mir-525, hsa-mir-526b, hsa-mir-527, hsa-mir-532, hsa-mir-539, hsa-mir-542, hsa-mir-544a, hsa-mir-544b, hsa-mir-545, hsa-mir-548b, hsa-mir-548c, hsa-mir-551a, hsa-mir-552, hsa-mir-557, hsa-mir-561, hsa-mir-564, hsa-mir-567, hsa-mir-569, hsa-mir-570, hsa-mir-571, hsa-mir-572,
hsa-mir-574, hsa-mir-575, hsa-mir-577, hsa-mir-582, hsa-mir-583, hsa-mir-584, hsa-mir-589, hsa-mir-590, hsa-mir-591, hsa-mir-592, hsa-mir-593, hsa-mir-595, hsa-mir-596, hsa-mir-598, hsa-mir-599, hsa-mir-600, hsa-mir-601, hsa-mir-602, hsa-mir-603, hsa-mir-605, hsa-mir-608, hsa-mir-610, hsa-mir-611, hsa-mir-612, hsa-mir-614,
hsa-mir-615, hsa-mir-616, hsa-mir-617, hsa-mir-619, hsa-mir-621, hsa-mir-622, hsa-mir-624, hsa-mir-625, hsa-mir-627, hsa-mir-628, hsa-mir-629, hsa-mir-630, hsa-mir-632, hsa-mir-633, hsa-mir-635, hsa-mir-636, hsa-mir-637, hsa-mir-638, hsa-mir-640, hsa-mir-641, hsa-mir-642a, hsa-mir-642b, hsa-mir-646, hsa-mir-647, hsa-mir-648,
hsa-mir-650, hsa-mir-652, hsa-mir-654, hsa-mir-655, hsa-mir-657, hsa-mir-658, hsa-mir-659, hsa-mir-660, hsa-mir-661, hsa-mir-662, hsa-mir-663a, hsa-mir-663b, hsa-mir-668, hsa-mir-671, hsa-mir-675, hsa-mir-708, hsa-mir-711, hsa-mir-718, hsa-mir-744, hsa-mir-758, hsa-mir-760, hsa-mir-765, hsa-mir-766, hsa-mir-767, hsa-mir-769,
hsa-mir-873, hsa-mir-874, hsa-mir-885, hsa-mir-922, hsa-mir-92b, hsa-mir-93, hsa-mir-933, hsa-mir-935, hsa-mir-938, hsa-mir-942, hsa-mir-944, hsa-mir-95, hsa-mir-96, hsa-mir-98, hsa-mir-99a, hsa-mir-99b
